Relations of Homo sapiens CFAP251 in MSigDB transcription factor motif sets, through Pathway Commons

CFAP251 has its expression controlled by POU3F1; SPI1.